Organism: Homo sapiens
Source: Human Phenotype Ontology gene annotations

Genes with this phenotype in their diseases (2):
- PFN1 (profilin 1): Paget disease of bone 7 (OMIM:621600, 4/10)
- PORCN (porcupine O-acyltransferase): Focal dermal hypoplasia (ORPHA:2092, very rare)

Phenotype: Giant cell tumor of bone
A bone tumor composed of cellular spindle-cell stroma containing scattered multinucleated giant cells resembling osteoclasts.
Identifier: HP:0011847
Synonyms: Giant cell tumour of bone
Parent terms: is a Neoplasm of the skeletal system
